Organism: Homo sapiens
Source: Harmonizome dataset DISEASES Text-mining Gene-Disease Association Evidence Scores 2025
Set type: disease
Association: gene-disease associations from automated text-mining of biomedical literature
Measurement: association by text-mining

Genes (130):
TNF, CRP, KLK3, CD4, ALB, NOD2, IL6, IL1B, CAGE1, IL10, MAPK8IP1, LTF, IFNG, CEACAM5, CXCL8, IL17A, ATP12A, ATP4A, RAB11B, TGFB1, IL1A, CD8A, TPMT, MADCAM1, MPO,
IL23R, ATG16L1, IL2, DKKL1, TP53, ALG1L2, NUDT15, LRG1, IRGM, FOLH1, IL4, IL22, IL13, TLR4, MRNIP, CSF3, GPT, CT45A6, PTGS2, NFKB1, STAT3, TLR2, IL5, TNFSF15, TLR5,
MAPK8IP2, ICAM1, FOXP3, CSF2, C14orf93, ATM, VCAM1, RUMY3, TLR6, CCL2, KRAS, TLE3, GRAMD2A, FGF7, CCL4, CT45A5, IL18, TLR1, HMOX1, CD68, ODF4, CTNNB1, MMP9, EGFR, LGR5,
IL10RA, ACRBP, CD274, BCL2, FGF2, DEFA5, CD34, PXDNL, PXDN, MUC2, DLG5, F2, AKT1, HEY2, IDO1, PECAM1, MYD88, ACE, HTR4, CABLES2, PTPRN, SLC22A4, NFKBIA, PIK3CA, HIF1A,
SERPINA1, FFAR3, CTLA4, OCLN, RAB1A, CASP3, PIK3CD, BRAF, PRTN3, GAPDH, CXCL1, EGF, NCF4, CLDN7, JAK1, PIK3CG, PIK3CB, CCR5, ENG, S100A12, PTPRC, MYC, RSPO1, F3, ACTB,
XIAP, IL11, NT5E, FYTTD1, CXCL10

Gene set: Proctitis
Proctitis is an inflammation of the rectum. (Experimental Factor Ontology, EFO_0005628)
